Trichorrhexis invaginata
Homo sapiens, Human Phenotype Ontology gene annotations

A type of hair shaft dysmorphology in which the proximal part of the hair shaft overlaps the distal part, showing a bamboo-like appearance. This feature is pathognomic for Netherton syndrome, and can be ascertained by light microscopy.

Identifier: HP:0025811
Synonyms: Bamboo hair; Helical hair
Parent terms: is a Abnormal hairshaft morphology

Genes with this phenotype in their diseases (1):
- SPINK5 (serine peptidase inhibitor Kazal type 5): Netherton syndrome (OMIM:256500, 61/67); Netherton syndrome (ORPHA:634, very frequent)

Genes in whose patients this phenotype was looked for and not seen (3):
- RAG2 (recombination activating 2): Omenn syndrome (OMIM:603554, 0/1)
- DCLRE1C (DNA cross-link repair 1C): Omenn syndrome (OMIM:603554, 0/1)
- RAG1 (recombination activating 1): Omenn syndrome (OMIM:603554, 0/1)
